GO term: membrane depolarization during cardiac muscle cell action potential
Species: Sus scrofa
Database: Gene Ontology annotations
Description: The process in which cardiac muscle cell membrane potential changes in the depolarizing direction from the negative resting potential towards the positive membrane potential that will be the peak of the action potential.
Identifier: GO:0086012
Parent terms: is a membrane depolarization during action potential; part of cardiac muscle cell action potential
Child terms with annotated genes: membrane depolarization during AV node cell action potential (2); membrane depolarization during SA node cell action potential (1); membrane depolarization during Purkinje myocyte cell action potential (1); membrane depolarization during bundle of His cell action potential (2); membrane depolarization during atrial cardiac muscle cell action potential (1)
Aspect: biological process
Evidence codes: IBA biological aspect of ancestor; IEA electronic annotation

Genes annotated directly (4):
- SCN1B (sodium voltage-gated channel beta subunit 1): involved in, IBA
- SCN4B (sodium voltage-gated channel beta subunit 4): involved in, IBA
- SCN2B (sodium voltage-gated channel beta subunit 2): involved in, IBA; IEA
- SCN3B (sodium voltage-gated channel beta subunit 3): involved in, IBA; IEA

Genes annotated directly: involved in, IEA (4):
- CACNA1D (calcium voltage-gated channel subunit alpha1 D)
- CACNA1C (calcium voltage-gated channel subunit alpha1 C)
- SCN5A (sodium voltage-gated channel alpha subunit 5)
- SCN10A (sodium voltage-gated channel alpha subunit 10)

Further genes annotated to more specific terms (3):
CACNA2D1, TRPM4, HCN4
